# Meckel syndrome 13

Organism: Danio rerio
Source: Alliance of Genome Resources disease annotations
Evidence codes: IEA electronic annotation

A Meckel syndrome that is characterized by occipital encephalocele, polydactyly, polycystic kidneys, micrognathia, contractures, and perinatal lethality and that has material basis in homozygous or compound heterozygous mutation in the TMEM107 gene on chromosome 17p13.

Associated genes (2):
- tmem107 (transmembrane protein 107): implicated via orthology, IEA based on TMEM107 (Hsa)
- tmem107l (transmembrane protein 107 like): implicated via orthology, IEA based on TMEM107 (Hsa)

Identifier: DOID:0080253
Synonyms: Meckel syndrome, type 13; MKS13
Parent terms: is a autosomal recessive disease; is a Meckel syndrome; is a polycystic kidney disease; is a polydactyly; is a Encephalocele
